Disease: MTHFS-related developmental delay-microcephaly-short stature-epilepsy syndrome
Species: Homo sapiens
Database: Orphanet rare diseases and associated genes
Description: A rare, genetic, neurometabolic disease characterized by microcephaly, short stature, epilepsy, cerebral hypomyelination, severe global developmental delay, and progressive spasticity. Macrocytic anemia and hyperthermia have also been reported in association. Brain imaging reveals delayed myelination with minimal progression over time, mild cerebellar atrophy and/or thin corpus callosum.
Identifier: ORPHA:597874
Parent terms: is a Disorder of folate metabolism and transport; is a Leukodystrophy; is a Neurometabolic disease; is a Other metabolic disease with epilepsy; is a Rare syndromic intellectual disability without multiple congenital anomalies/dysmorphic syndrome

Associated genes (1):
- MTHFS (methenyltetrahydrofolate synthetase): disease-causing germline mutation(s), PMID:30031689
